Organism: Homo sapiens
Source: miEAA, NPInter mature

microRNAs (3):
hsa-miR-141-3p hsa-miR-200a-5p hsa-miR-5688

microRNA set: RP11-20F24.2
